GO term: monosaccharide binding
Species: Xenopus tropicalis
Database: Gene Ontology annotations
Description: Binding to a monosaccharide. Monosaccharides are the simplest carbohydrates; they are polyhydroxy aldehydes H[CH(OH)]nC(=O)H or polyhydroxy ketones H[CHOH]nC(=O)[CHOH]mH with three or more carbon atoms. They form the constitutional repeating units of oligo- and polysaccharides.
Identifier: GO:0048029
Parent terms: is a carbohydrate binding; is a small molecule binding
Child terms with annotated genes: D-glucose binding (6); D-mannose binding (5); L-ascorbic acid binding (21); fucose binding (22)
Aspect: molecular function
Evidence codes: IBA biological aspect of ancestor

Genes annotated directly (2):
- alpk1 (alpha kinase 1): enables, IBA
- gpi (glucose-6-phosphate isomerase): enables, IBA

Further genes annotated to more specific terms (54):
- egln2 (egl-9 family hypoxia-inducible factor 2)
- hkdc1 (hexokinase domain containing 1)
- p3h1 (prolyl 3-hydroxylase 1)
- egln1 (egl-9 family hypoxia-inducible factor 1)
- LOC105945914 (prolyl 3-hydroxylase 1-like)
- hk3 (hexokinase 3)
- igf2r (insulin like growth factor 2 receptor)
- plod2 (procollagen-lysine, 2-oxoglutarate 5-dioxygenase 2)
- p4ha1 (prolyl 4-hydroxylase, alpha polypeptide 1)
- LOC116411568 (pentraxin fusion protein-like)
- LOC100493719 (fucolectin-4)
- hk1 (hexokinase 1)
- LOC733712 (novel protein similar to X-epilectin)
- fucolectin-e (epidermal fucolectin)
- fucol-e.2 (fucolectin-e, gene 2)
- lman1 (lectin, mannose binding 1)
- plod3 (procollagen-lysine, 2-oxoglutarate 5-dioxygenase 3)
- cplx3 (complexin 3)
- XB5767169 (novel protein similar to X-epilectin)
- p3h3 (prolyl 3-hydroxylase 3)
- ogfod1 (2-oxoglutarate and iron dependent oxygenase domain containing 1)
- LOC101733552 (fucolectin-4-like)
- XB5842389 (uncharacterized XB5842389)
- XB5899797 (novel protein similar to X-epilectin)
- LOC116411514 (fucolectin-1-like)
- gck (glucokinase (hexokinase 4))
- LOC100492280 (prolyl 4-hydroxylase subunit alpha-1)
- ptx (pentraxin)
- ogfod3 (2-oxoglutarate and iron-dependent oxygenase domain containing 3)
- LOC100490049 (uncharacterized LOC100490049)
- lman2 (lectin, mannose-binding 2)
- XB5953580 (uncharacterized XB5953580)
- ogfod2 (2-oxoglutarate and iron dependent oxygenase domain containing 2)
- XB5774338 (uncharacterized XB5774338)
- LOC101734646 (prolyl 3-hydroxylase 1-like)
- plod1 (procollagen-lysine, 2-oxoglutarate 5-dioxygenase 1)
- hkdc1l (hexokinase domain containing 1 like)
- LOC116411481 (fucolectin-3-like)
- egln3 (egl-9 family hypoxia-inducible factor 3)
- LOC105947605 (pentraxin fusion protein)
- LOC100493885 (fucolectin like 3)
- XB5892895 (uncharacterized XB5892895)
- LOC116410804 (fucolectin like 1)
- XB5899551 (uncharacterized XB5899551)
- LOC733482 (novel protein similar to fucolectin)
- LOC101734514 (prolyl 3-hydroxylase 1-like)
- p4ha2 (prolyl 4-hydroxylase, alpha polypeptide 2)
- LOC100492955 (hexokinase-2)
- LOC100498436 (uncharacterized LOC100498436)
- p4ha3 (prolyl 4-hydroxylase subunit alpha 3)
- LOC101733740 (prolyl 3-hydroxylase 1-like)
- p4htm (prolyl 4-hydroxylase, transmembrane (endoplasmic reticulum))
- p3h2 (prolyl 3-hydroxylase 2)
- lman2l (lectin, mannose-binding 2-like)
